# mitogen-activated protein kinase kinase binding (GO:0031434)

Organism: Drosophila melanogaster
Source: FlyEnrichr library GO Molecular Function 2018
Set type: genes annotated to a Gene Ontology molecular function

Genes (22):
Alk, btl, Cad96Ca, CG10702, CG3277, Ddr, dnt, drl, Drl-2, Egfr, Eph, htl, InR, Mekk1, Nrk, Pvr, Ret, Ror, sev, Tie, tor, trbl
